ELSPBP1 (Homo sapiens): relations recorded in curated interaction databases

ELSPBP1 interacts with ABCF3 (BioGRID) [PMID 33961781]; ADAM19 (BioGRID) [PMID 33961781]; ADAM9 (BioGRID) [PMID 33961781]; ADAMTS7 (BioGRID) [PMID 33961781]; ADGRG1 (BioGRID) [PMID 33961781]; AGRN (BioGRID) [PMID 33961781]; APLP2 (BioGRID) [PMID 33961781]; ARSK (BioGRID) [PMID 33961781]; ART5 (BioGRID) [PMID 33961781]; ATRN (BioGRID) [PMID 33961781]; BMP1 (BioGRID) [PMID 33961781]; C1QL4 (BioGRID) [PMID 33961781]; CERCAM (BioGRID) [PMID 33961781]; CHRD (BioGRID) [PMID 33961781]; CLPTM1 (BioGRID) [PMID 33961781]; CRELD2 (BioGRID) [PMID 33961781]; CTBS (BioGRID) [PMID 33961781]; EDEM2 (BioGRID) [PMID 33961781]; EDEM3 (BioGRID) [PMID 33961781]; ENTPD2 (BioGRID) [PMID 33961781]; EP300 (BioGRID) [PMID 19828133]; FBLN1 (BioGRID) [PMID 33961781]; FGFR3 (BioGRID) [PMID 33961781]; FGFR4 (BioGRID) [PMID 33961781]; FKBP10 (BioGRID) [PMID 33961781].
ELSPBP1 interacts with FKBP14 (BioGRID) [PMID 33961781]; FUT11 (BioGRID) [PMID 33961781]; GALNS (BioGRID) [PMID 33961781]; GALNT12 (BioGRID) [PMID 33961781]; GALNT18 (BioGRID) [PMID 33961781]; GNPTG (BioGRID) [PMID 33961781]; GUSB (BioGRID) [PMID 33961781]; HLA-F (BioGRID) [PMID 33961781]; HYAL1 (BioGRID) [PMID 33961781]; IDUA (BioGRID) [PMID 33961781]; IL17RA (BioGRID) [PMID 33961781]; JMJD8 (BioGRID) [PMID 33961781]; KREMEN2 (BioGRID) [PMID 33961781]; LAMA5 (BioGRID) [PMID 33961781]; LAMB2 (BioGRID) [PMID 33961781]; LAMB3 (BioGRID) [PMID 33961781]; LOXL2 (BioGRID) [PMID 33961781]; LRFN3 (BioGRID) [PMID 33961781]; MAN2B1 (BioGRID) [PMID 33961781]; MEGF8 (BioGRID) [PMID 33961781]; MELTF (BioGRID) [PMID 33961781]; METRN (BioGRID) [PMID 33961781]; METRNL (BioGRID) [PMID 33961781]; MGRN1 (BioGRID) [PMID 33961781]; MICA (BioGRID) [PMID 33961781].
ELSPBP1 interacts with MYOD1 (BioGRID) [PMID 9372912, 20195544]; NEDD9 (HPRD) [PMID 10502414]; NOMO1 (BioGRID) [PMID 33961781]; NOTCH1 (BioGRID) [PMID 33961781]; NOTCH2 (BioGRID) [PMID 33961781]; NPTX1 (BioGRID) [PMID 33961781]; OAF (BioGRID) [PMID 33961781]; OLFM2 (BioGRID) [PMID 33961781]; OLIG1 (BioGRID) [PMID 15280210]; OLIG2 (BioGRID) [PMID 15280210]; OXSR1 (BioGRID) [PMID 33961781]; PCSK6 (BioGRID) [PMID 33961781]; PCSK9 (BioGRID) [PMID 33961781]; PFDN1 (BioGRID) [PMID 33961781]; PFDN5 (BioGRID) [PMID 33961781]; POGLUT1 (BioGRID) [PMID 33961781]; POGLUT2 (BioGRID) [PMID 33961781]; POTEE (BioGRID) [PMID 33961781]; PRF1 (BioGRID) [PMID 33961781]; PROS1 (BioGRID) [PMID 33961781]; PSMD9 (BioGRID) [PMID 25009770]; QSOX1 (BioGRID) [PMID 33961781]; RAB40AL (BioGRID) [PMID 33961781]; ROR2 (BioGRID) [PMID 33961781]; RTCA (BioGRID) [PMID 33961781].
ELSPBP1 interacts with SEMA4B (BioGRID) [PMID 33961781]; SLCO1A2 (BioGRID) [PMID 33961781]; SPINT1 (BioGRID) [PMID 33961781]; ST14 (BioGRID) [PMID 33961781]; SUN2 (BioGRID) [PMID 33961781]; TAL1 (BioGRID/HPRD) [PMID 8159721, 11118214]; THSD4 (BioGRID) [PMID 33961781]; TIMP2 (BioGRID) [PMID 33961781]; TMEM67 (BioGRID) [PMID 33961781]; TNFRSF6B (BioGRID) [PMID 33961781]; TOR3A (BioGRID) [PMID 33961781]; TTC17 (BioGRID) [PMID 33961781]; TUBB8 (BioGRID) [PMID 33961781]; TWIST1 (BioGRID) [PMID 20714342]; UBE2I (BioGRID) [PMID 9013644, 9409784]; UXS1 (BioGRID) [PMID 33961781]; VWDE (BioGRID) [PMID 33961781]; ZNF703 (BioGRID) [PMID 33961781].